Disease: radioulnar synostosis
Species: Drosophila melanogaster
Database: Alliance of Genome Resources disease annotations
Identifier: DOID:9827
Parent terms: is a physical disorder; is a synostosis
Evidence codes: IEA electronic annotation

Associated genes (2):
- Abd-B (Abdominal B): implicated via orthology, IEA based on HOXA11 (Hsa)
- Dad (Daughters against dpp): implicated via orthology, IEA based on SMAD6 (Hsa)
